Organism: Homo sapiens
Source: Harmonizome dataset DisGeNET Gene-Disease Associations
Set type: disease
Association: gene-disease associations curated from genetic association studies
Measurement: genetic association by data aggregation from genome-wide association and other genetic association studies

Genes (14):
CCR4 PIK3CB GPI CSF2 POMC KCTD7 PIK3CA CCL22 MYCN CCL17 LAMC2 IGF1 PIK3CG PIK3CD

Gene list: Opsoclonus-Myoclonus Syndrome
Opsoclonus myoclonus syndrome (OMS) is a rare pediatric brain inflammatory disease of paraneoplastic, parainfectious or idiopathic origin, characterized by opsoclonus, myoclonus, ataxia and behavioural and sleep disorders. (Orphanet Rare Disease Ontology, Orphanet_1183)
Link: https://www.disgenet.org/browser/0/1/0/C0393626
